ZBTB16 (zinc finger and BTB domain containing 16)
Homo sapiens, ChEA3 tissue library, lung

Content: genes co-expressed with the factor in samples of this tissue

Co-expressed genes (300):
CREBRF, ITPKB, AKAP13, KMT2E, FOXO1, PNRC1, PER1, SYTL3, TGFBR3, MESTP1, PLCL2, CCDC141, GFOD1, PRKCH, CCSER2, RP13-726E6.2, SMAP2, HBP1, MAP3K3, SESN1, TTN, CARINH, PIK3R1, FOXO3, FKBP5,
CCDC69, MYLIP, RORA, NFKB1, SLC15A4, TRBJ2-2, RP11-61L23.2, TNFRSF1B, SIAH2, STAT5A, S1PR5, KIR2DP1, GNA13, TACC2, NFIL3, FOXP1, RP11-437B10.1, ELMO1, CYTH1, ARRDC2, RIN3, NCOA1, CYP4Z2P, PITPNC1, PPP3CC,
SYNE1, RASSF5, TSC22D3, LITAF, CLK3, FEZ1, GANC, ITSN2, HSPA6, RAB8B, HOPX, TFEB, DUSP1, OR5P3, DUSP2, CYTIP, PREX1, PIK3IP1, DEDD2, PRKCE, NFATC1, FAM53B, CFLAR, HELZ, PDE4A,
TRBJ2-1, CH17-472G23.4, ADORA2A, MAP3K8, BMAL1, ZHX2, SLC7A5P2, FYN, IRF8, RFTN1, PTGER4, CALCOCO2, GPBP1, AFF3, OTUD7A, KLHL24, DUSP10, ABCA6, NBPF19, INPP5D, CRY2, SIK3, ZBTB43, RUNX3, GBP2,
JAK1, NEDD9, IL12RB2, DUOX1, TASL, CDC42SE2, SLC2A3, ORAI1, PTK2B, HSH2D, CYRIA, ZC3HAV1, SP100, AP000857.2, BTG1, UTRN, PIM3, PLEKHM1P1, KLF6, NFATC2, PIM2, DNAJB1, HLA-B, BRAF, HLA-C,
MAST4, RP11-8L18.3, ERN1, ARAP2, IRF1, SMARCA2, HSPA7, HECA, SCAPER, CLEC2B, ELF1, RSBN1, LRP2BP, DAPK2, TRBJ2-4, ARHGAP25, KIR3DL2, HYCC2, KIR2DL3, TNFRSF18, GTPBP1, PIM1, ABC13-47488600E17.1, CREM, CEBPD,
ATP13A4, TBX21, DHRS3, ARHGEF3, KDM4C, ITGB2, ID2, PPP1R16B, DOK2, NFKBIA, FBXO42, HLA-E, TLE4, TXNDC11, PRDM1, CORO7, ACSS1, RETREG3, HMBOX1, LYST, SH2D1B, STK17A, UBC, TERF2IP, ABHD17A,
OTULINL, TRDC, CHPT1, SNAI3, MGAT4A, TAP1, GLCCI1, SNRK, TBC1D10A, KLHL28, CELF2, RSRP1, MVB12B, KLHL21, STARD9, ELMO2, CASZ1, AC125232.1, CDKN2D, SLCO3A1, AKAP8L, HERC1, SH3TC1, RHOH, N4BP3,
ZNF296, PLXNA2, SRSF4, MLYCD, XCL1, RP11-478C6.2, STAT5B, RPL7AP15, PIK3AP1, IL16, PRDM2, TXNIP, UNC13B, PLEKHO2, ARID5A, DCAF5, ATXN1, DENND3, BACH2, NBPF14, IKZF1, PHF1, SSH2, MAP3K5, DIAPH2,
CD7, RALGDS, SPSB3, STAT3, KLRB1, HLA-A, MORC3, RP11-23J18.1, RASGRP1, ATP8A1, FNBP1, GABPB1, RUBCN, RP11-887P2.3, VPS13D, MAP3K6, FOXN3, LAMA2, KLF9, TET2, XCL2, GADD45B, GFI1, AC003080.4, REL,
PIK3R5, INSIG1, CALCP, RHBDD2, IL2RG, SNX29, SMG1P4, NOD2, N4BP2L1, IFNGR1, THEMIS2, RGCC, C1orf21, MROH1, LRRK2, NEBL, CYLD, XBP1, IRAK3, CSRNP1, KMT2C, CD247, GNG2, FES, NOTCH1,
LCP1, SMAD7, TACC1, RELB, NR3C1, GNLY, TRBJ2-3, RRN3P2, ABCC6, SIPA1, TXK, GYPC, ZNF394, NCR1, ST13P2, ANKRD37, SATB1, KLHL6, PGS1, TCP11L2, RPS6KA1, NOTCH4, ADGRE5, FBXL15, IQGAP2
